regulation of keratinocyte proliferation
Homo sapiens, Harmonizome dataset GO Biological Process Annotations 2023

Any process that modulates the rate, frequency or extent of keratinocyte proliferation. Keratinocyte proliferation is the multiplication or reproduction of keratinocytes, resulting in the expansion of a cell population. (Gene Ontology, GO_0010837)

Link: http://amigo.geneontology.org/amigo/term/GO_0010837
Set type: biological process
Association: gene-biological process associations from curated gene annotations
Measurement: association by literature curation

Genes (26):
- AREG (amphiregulin)
- CASK (calcium/calmodulin dependent serine protein kinase)
- CDH3 (cadherin 3)
- CRNN (cornulin)
- CYP27B1 (cytochrome P450 family 27 subfamily B member 1)
- EPB41L4B (erythrocyte membrane protein band 4.1 like 4B)
- EPPK1 (epiplakin 1)
- FGF10 (fibroblast growth factor 10)
- FGF7 (fibroblast growth factor 7)
- FGFR2 (fibroblast growth factor receptor 2)
- GPR15LG (G protein-coupled receptor 15 ligand)
- KLF9 (KLF transcription factor 9)
- LRG1 (leucine rich alpha-2-glycoprotein 1)
- MDK (midkine)
- MED1 (mediator complex subunit 1)
- NOTCH2 (notch receptor 2)
- PRKD1 (protein kinase D1)
- PTPRK (protein tyrosine phosphatase receptor type K)
- REG3A (regenerating family member 3 alpha)
- REG3G (regenerating family member 3 gamma)
- SNAI2 (snail family transcriptional repressor 2)
- SRSF6 (serine and arginine rich splicing factor 6)
- STXBP4 (syntaxin binding protein 4)
- TGM1 (transglutaminase 1)
- ZFP36 (ZFP36 zinc finger CCCH-type)
- ZFP36L1 (ZFP36 like 1 zinc finger CCCH-type)
